# Bcat1

Organism: Mus musculus
Source: miEAA, miRTarBase mature

microRNAs (3):
mmu-miR-125a-3p, mmu-miR-1936, mmu-miR-712-5p
